FOSL2 (FOS like 2, AP-1 transcription factor subunit)
Homo sapiens, ChEA3 tissue library, all tissues

Content: genes co-expressed with the factor in samples of this tissue

Co-expressed genes (300):
CSRNP1, MCL1, STX11, PFKFB3, SBNO2, MAPKAPK2, KLF4, ELF4, BCL3, AP5B1, MYO9B, KCNQ1, ITPRIP, ZC3H12A, MEF2D, SOCS3, CEBPB, TMEM127, MAN2B1, TNFRSF1B, RELT, KDM6B, METRNL, CEBPD, EMILIN2,
MGAT1, NLRP3, PTPRE, TICAM1, EHBP1L1, LILRB2, RNF19B, PER1, NOD2, PLAUR, ARAP1, C5AR1, ELL, ETS2, TLN1, TREM1, IL10RA, TNIP1, TNFAIP2, TRIM25, PIM3, NOTCH2, MYH9, ICAM1, HBEGF,
GRN, TOM1, FURIN, SPSB1, KLF13, THEMIS2, GAA, EHD1, TAMALIN, PIK3R5, PLEKHM2, HELZ2, PTGS2, FMNL1, MAFK, ARHGEF11, PSAP, NFKBIZ, SIRPA, JUNB, MMP19, FLNA, TLR2, AHR, TLR4,
NFKB2, IER3, CH507-42P11.8, RELB, ITGAM, NBEAL2, AHNAK, TGFB1, OGFR, ZFP36, LAMP1, FBRS, RAPGEF1, TCIRG1, DENND5A, AOAH, ITGAX, EFHD2, TFE3, LRP10, LRP1, NINJ1, FLII, THBD, STAT6,
CHMP4B, RXRA, PLXNB2, TBC1D2B, PNPLA6, CD68, SMCR8, OSCAR, MPEG1, CHPF2, TMBIM1, AMPD3, SERPINB8, NFIL3, ACSL1, MAP3K3, KHNYN, ITPKC, LILRB3, TGOLN2, CD4, PTPN1, DNM2, TNFRSF1A, ARHGEF2,
PPP1R18, PLCB2, STAT3, ESYT2, ARHGAP31, VASP, MAP2K3, ZDHHC5, PLXND1, KDM2A, GADD45B, CD300E, TEP1, RIN3, MYADM, ABCD1, MINK1, IRAK3, NAMPT, SUN2, GNAI2, B4GALT5, ADGRE2, CTSZ, NCOR2,
GAK, GAB2, IRS2, SLC6A6, BCL6, HCK, CIC, ZYX, KLF9, MVP, TYMP, SLC15A3, GRK2, LATS2, SRC, RAB20, PLEKHO2, GNS, SPHK1, IGF2R, NFKB1, TRAPPC10, RARA, OGFRL1, SLC43A2,
PPARD, CD300LB, CSGALNACT2, RAB35, NIPAL4, BHLHE40, PILRA, ATG2A, PRKCD, SPI1, BACH1, ABCC1, RP1-229K20.5, FCGR2C, MAFG, EMP1, EML3, PICALM, CCR1, ATXN1L, ARRB2, RIPK1, CXCL16, CTSS, TTC7A,
TRIB1, GPR84, SQOR, CLCN7, RUNX1, NCF2, CCRL2, SUSD6, TPCN1, MED13L, FGR, CTDSP1, TRIP10, RPS6KA4, ANXA11, CLCF1, ADAM8, PPTC7, CXCL8, LYN, UNC93B1, LCP2, OSM, WDR81, IL1RN,
TPP1, PIEZO1, LYZ, SH3TC1, SLC11A1, CHST15, GRAMD1A, LITAF, IL13RA1, USP12, IL17RA, ZNF710, ADA2, JOSD1, MSN, PLEKHM1, HCAR2, NUCB1, ADCY7, NR4A3, PPP1R15A, TYK2, RALGDS, SOD2, FCGRT,
SIGLEC1, SH2B3, REXO1, PPIF, SUPT6H, GBP2, STK40, GASK1B, PLBD1, CHST11, AP5Z1, APOBR, WDR1, ZNFX1, ADGRE5, ZDHHC7, SIGLEC9, PLK3, CCR5, IRAK2, STXBP2, H6PD, ISY1-RAB43, NIBAN2, HK3,
SMAD7, GRINA, GMIP, OTUD1, DOCK2, IFFO2, TBC1D2, GNA13, MOB3C, CAST, ZSWIM8, RASSF5, MAP3K5, PXN, PML, NDEL1, INPPL1, CYTH1, CD93, SLC8B1, LILRB4, MYO15B, MYO1G, LIPN, RAB5C
